Organism: Homo sapiens
Source: DSigDB
Evidence: approved drug, PubChem bioassay activity

Targets (3):
- CACNA1H (calcium voltage-gated channel subunit alpha1 H)
- CACNA1G (calcium voltage-gated channel subunit alpha1 G)
- CACNA1I (calcium voltage-gated channel subunit alpha1 I)

Compound: trimethadione
